# transcobalamin II deficiency

Organism: Homo sapiens
Source: GenCC gene-disease validity submissions

Genes (1):
- TCN2 (transcobalamin 2): definitive (autosomal recessive, Ambry Genetics); definitive (autosomal recessive, ClinGen) PMID:7742531 PMID:20352340; strong (autosomal recessive, Labcorp Genetics (formerly Invitae)) PMID:7980584 PMID:20352340; supportive (autosomal recessive, Orphanet) PMID:20607612; 2 more

Identifier: MONDO:0010149
